Organism: Xenopus tropicalis
Source: Gene Ontology annotations
Aspect: cellular component
Evidence codes: ISS sequence or structural similarity

Genes annotated directly (1):
- osbpl9 (oxysterol binding protein like 9): located in, ISS

GO term: endoplasmic reticulum-trans-Golgi network membrane contact site
An organelle membrane contact site between the endoplasmic reticulum (ER) membrane and the trans-Golgi network (TGN) membrane.
Identifier: GO:0160258
Parent terms: is a organelle membrane contact site
